MP:0002690 akinesia
Mus musculus, Enrichr library MGI Mammalian Phenotype 2017

Set type: genes associated with a phenotype

Genes (15):
- Adgrg6 (adhesion G protein-coupled receptor G6)
- Ddc (dopa decarboxylase)
- Dok7 (docking protein 7)
- Drd2 (dopamine receptor D2)
- Inpp4a (inositol polyphosphate-4-phosphatase, type I)
- INS
- Lgi1 (leucine-rich repeat LGI family, member 1)
- Map6 (microtubule-associated protein 6)
- Mecp2 (methyl CpG binding protein 2)
- Scn1a (sodium channel, voltage-gated, type I, alpha)
- Scn4a (sodium channel, voltage-gated, type IV, alpha)
- Slc12a5 (solute carrier family 12, member 5)
- Slc12a6 (solute carrier family 12, member 6)
- Snap25 (synaptosomal-associated protein 25)
- Vamp1 (vesicle-associated membrane protein 1)
